Organism: Homo sapiens
Source: ChEA3 tissue library, skin
Content: genes co-expressed with the factor in samples of this tissue

Co-expressed genes (300):
CNMD, GABRB3, UNC5D, SLC7A3, PROKR1, VRTN, USP44, SYT6, CHST4, CLDN6, ZDHHC22, TAFA4, SEPHS1, ZSCAN10, AASS, ZIC3, KIF1A, CRIPTO, KLHDC7A, RIMS4, LIN28B, CNTNAP2, PHC1, LRFN2, PODXL,
VASH2, CENPVL1, RP11-141O19.1, GRID2, CAMKV, SYT4, L1TD1, SNRPN, GAL3ST3, LIN28A, ADD2, BEND4, SMPDL3B, GALNT17, FGFR4, PDZD4, NLGN4X, RP1-302G2.5, TUNAR, ARID3B, ZIC5, APELA, SALL4, ALPL, COL26A1,
TMEM132B, LRRN1, ZFP42, TRIM71, GPC4, SLC2A3, C13orf42, IGSF1, PROM1, GDF3, NMRK2, SYT3, BNIP3P9, SCG3, YBX2, KIF5C, ZIC2, ANOS1, DGKK, CCDC92B, SCN4A, OTX2, DNMT3B, CECR2, JPH4,
NR6A1, HTR1A, RCOR2, SLC16A1, LHFPL4, PRDM14, KDR, NNAT, ITLN2, CRIP3, NLN, CD200, KIRREL2, KLKB1, PDYN, PHC1P1, ZDHHC19, PABPC1L2B, CACNG5, JPH3, PSIP1, JARID2, PIPOX, GABRA5, PROKR2,
POLR3G, DPEP3, UNC13A, GLDC, IGLON5, NKAIN1, SINHCAF, ACVR2B, TACR3, ATP1A3, LARP7, CRYGEP, LL0XNC01-16G2.1, PRM1, UCMA, ADCYAP1R1, MSX2P1, RP11-284L19.1, ENTREP2, LAPTM4B, KCNG3, EPHA1, SYT2, MSH2, ADCY5,
FZD5, TEK, GRIK5, PALM3, C19orf84, FRAS1, FIMP1, SYT1, JAKMIP2, MYCLP1, ROR1, PHF21B, UGT3A2, SALL2, CHST8, ADCY2, RP11-554D14.2, MFSD6L, LY6L, IGF2BP1, DPPA4, RBPMS2, ATP1A2, TMEFF1, CBX2,
N4BP3, IL17RD, VWDE, CALCR, RP5-1155K23.4, UGP2, LRRC3B, KCNK5, CD24, STRBP, PDE9A, JADE1, TEX15, B3GNT7, RASL11B, GH2, IGSF21, TMEM178B, FREM2, MAGEL2, PRKCG, RP11-392E22.3, FAM131B, HRH3, TET1,
CACNA2D2, CYP2S1, KLHL23, PIM2, NFE2L3, HTR2C, EPHA8, IGF2BP3, CHST13, TCEAL5, ANKRD18CP, RP11-420K14.3, AF165138.7, FZD7, MCRIP2P1, MSANTD3-TMEFF1, PTPN5, RAB17, ANKRD24, C16orf96, NAP1L3, PRSS44P, LINGO1, SCAMP5, ERVMER34-1,
IQGAP2, RP11-240B13.2, NLGN3, RAB3C, AMBP, CALB1, FGFBP3, PRSS46P, LCK, PLA2G3, GET1P1, CGN, GPR19, ZNF589, TBX22, RND2, KCTD8, B3GALT5, CTD-2561J22.2, PLPPR3, ADAMTS20, WNK3, HCN4, ATCAY, OGDHL,
HTR7, FAM163B, CACNA1I, ADRA2B, LPCAT1, PPP1R17, GPC2, DAZL, NANOG, OR3A2, HES3, RAB11FIP4, PRSS50, TMEM82, LRRC37A12P, DCAF12L1, GHRHR, FAM220CP, CRYGB, ADCY8, NUP210, ABCB10P1, LARGE2, PCYT1B, SUPT20HL2,
CBS, SYNDIG1L, BHLHA9, SEMA6A, FAM169A, IGFBP2, TRIM24, GABRQ, CELSR3, ANKRD34B, FAM124A, LRRK1, SLC29A1, CENPVL3, DPYSL3, EIF4E1B, EDA, CGNL1, CALN1, RP11-114H24.2, NUDT10, RPL39L, ALPK3, GPR160, GRPR,
NXPH2, HLA-DPB2, NIPSNAP1, ADAMTS19, GPR63, AC027612.4, RP11-554D14.3, HAPLN4, GPR20, ERBB2, ECEL1P1, AC124312.1, RP11-255A11.4, CUZD1, KIF26A, MYCN, TSPAN33, TCF15, ST8SIA3, SNAI3, PCDH11X, GRM4, MMP25, FXYD7, PNMA3

Transcription factor: TERF1 (telomeric repeat binding factor 1)
